Organism: Mus musculus
Source: MSigDB 2026.2.Mm, GO cellular component

Members (8):
Ykt6, Map1b, Enpp1, Slc4a10, Slc17a8, Nefh, Map2, Mapk8

Gene set: GOCC_BASAL_DENDRITE
basal dendrite
Exact source: GO:0097441
